# Nfib

Organism: Mus musculus
Source: miEAA, TransmiR Transcription factors precursor

microRNAs (167):
mmu-mir-7682, mmu-mir-5710, mmu-mir-700, mmu-mir-6977, mmu-mir-5131, mmu-mir-8095, mmu-mir-6910, mmu-mir-6902, mmu-mir-12192, mmu-mir-331, mmu-mir-12180, mmu-mir-107, mmu-mir-7089, mmu-mir-7064, mmu-mir-874, mmu-mir-375, mmu-mir-7656, mmu-mir-7237, mmu-mir-7235, mmu-mir-6907, mmu-mir-1843b, mmu-let-7c-1, mmu-mir-9769, mmu-mir-8094, mmu-mir-761,
mmu-mir-7212, mmu-mir-1981, mmu-mir-7681, mmu-mir-7053, mmu-mir-688, mmu-mir-3079, mmu-mir-7b, mmu-mir-5620, mmu-mir-6948, mmu-mir-6407, mmu-mir-7011, mmu-mir-6352, mmu-mir-802, mmu-mir-1953, mmu-mir-125b-1, mmu-mir-7051, mmu-mir-7657, mmu-mir-6955, mmu-mir-6909, mmu-mir-6359, mmu-mir-6546, mmu-mir-664, mmu-mir-707, mmu-mir-125a, mmu-mir-6926,
mmu-mir-12182, mmu-mir-210, mmu-mir-1b, mmu-mir-6974, mmu-mir-6997, mmu-mir-146b, mmu-mir-6897, mmu-mir-6386, mmu-mir-1901, mmu-mir-101c, mmu-mir-99a, mmu-mir-200a, mmu-mir-6417, mmu-mir-7070, mmu-mir-3076, mmu-mir-5123, mmu-mir-546, mmu-mir-3083b, mmu-mir-7214, mmu-mir-2139, mmu-mir-200b, mmu-mir-12194, mmu-mir-106b, mmu-let-7c-2, mmu-mir-6345,
mmu-mir-25, mmu-mir-484, mmu-mir-7054, mmu-mir-6903, mmu-mir-1843a, mmu-mir-3091, mmu-mir-143, mmu-mir-6539, mmu-mir-93, mmu-mir-7220, mmu-mir-3108, mmu-mir-345, mmu-mir-130b, mmu-let-7a-2, mmu-mir-6999, mmu-mir-190a, mmu-mir-7118, mmu-mir-6993, mmu-mir-101a, mmu-mir-6374, mmu-mir-702, mmu-mir-7074, mmu-mir-6978, mmu-mir-687, mmu-mir-6943,
mmu-mir-145a, mmu-mir-6988, mmu-mir-6935, mmu-mir-7001, mmu-mir-674, mmu-mir-1960, mmu-mir-7036a, mmu-mir-7236, mmu-mir-7671, mmu-mir-29c, mmu-mir-455, mmu-mir-7087, mmu-mir-100, mmu-mir-6921, mmu-mir-6945, mmu-mir-130c, mmu-mir-7004, mmu-mir-3071, mmu-mir-12185, mmu-mir-7049, mmu-mir-6929, mmu-mir-365-1, mmu-mir-6976, mmu-mir-3068, mmu-mir-301b,
mmu-mir-7672, mmu-mir-1930, mmu-mir-6975, mmu-mir-29b-2, mmu-let-7b, mmu-mir-99b, mmu-mir-6922, mmu-mir-125b-2, mmu-mir-7090, mmu-mir-7650, mmu-mir-343, mmu-mir-6964, mmu-mir-7073, mmu-mir-6391, mmu-let-7e, mmu-mir-705, mmu-mir-429, mmu-mir-207, mmu-mir-6541, mmu-mir-6982, mmu-mir-6931, mmu-mir-12183, mmu-mir-711, mmu-mir-7043, mmu-mir-9-2,
mmu-mir-7032, mmu-mir-3067, mmu-mir-148b, mmu-mir-7005, mmu-mir-3098, mmu-mir-1191b, mmu-mir-340, mmu-mir-5113, mmu-mir-3971, mmu-mir-8115, mmu-mir-7075, mmu-mir-6236, mmu-mir-8098, mmu-mir-6930, mmu-mir-378a, mmu-mir-6928, mmu-mir-5627
